Curated Gene Ontology annotations of one organism
Evidence codes: ISS sequence or structural similarity

mitochondrial inner membrane (cellular component, GO:0005743)
- MT-CYB (Cytochrome b): located in, ISS

Organism: Pipistrellus hesperidus
